Organism: Homo sapiens
Source: Harmonizome dataset GO Molecular Function Annotations 2015
Set type: molecular function

Genes (10):
GLDN, NFASC, DSG2, NRCAM, IGSF9, DSP, JUP, PKP2, CTNNA3, DSC2

Gene set: protein binding involved in cell-cell adhesion
Any protein binding that is involved in cell-cell adhesion. (Gene Ontology, GO_0098632)
Link: http://amigo.geneontology.org/amigo/term/GO:0098632
